# GO0046854 phosphatidylinositol phosphorylation

Organism: Homo sapiens
Source: miEAA, miRWalk GO mature

microRNAs (57):
- hsa-let-7a-5p
- hsa-let-7b-5p
- hsa-let-7c-5p
- hsa-miR-1-3p
- hsa-miR-100-5p
- hsa-miR-103a-3p
- hsa-miR-106a-5p
- hsa-miR-10a-5p
- hsa-miR-125a-3p
- hsa-miR-125a-5p
- hsa-miR-125b-5p
- hsa-miR-1301-3p
- hsa-miR-132-3p
- hsa-miR-148b-3p
- hsa-miR-155-5p
- hsa-miR-15b-5p
- hsa-miR-16-5p
- hsa-miR-17-3p
- hsa-miR-17-5p
- hsa-miR-181a-5p
- hsa-miR-184
- hsa-miR-18a-3p
- hsa-miR-192-5p
- hsa-miR-205-5p
- hsa-miR-21-5p
- hsa-miR-215-5p
- hsa-miR-221-3p
- hsa-miR-26b-5p
- hsa-miR-27a-3p
- hsa-miR-27b-3p
- hsa-miR-29a-3p
- hsa-miR-29b-3p
- hsa-miR-29c-3p
- hsa-miR-32-5p
- hsa-miR-320a-3p
- hsa-miR-324-3p
- hsa-miR-326
- hsa-miR-335-5p
- hsa-miR-339-5p
- hsa-miR-346
- hsa-miR-34a-5p
- hsa-miR-361-5p
- hsa-miR-365a-3p
- hsa-miR-376a-3p
- hsa-miR-378a-3p
- hsa-miR-425-5p
- hsa-miR-484
- hsa-miR-615-3p
- hsa-miR-671-5p
- hsa-miR-744-5p
- hsa-miR-877-3p
- hsa-miR-877-5p
- hsa-miR-92a-3p
- hsa-miR-92b-3p
- hsa-miR-93-3p
- hsa-miR-93-5p
- hsa-miR-98-5p
